Organism: Sus scrofa
Source: Gene Ontology annotations
Aspect: cellular component
Evidence codes: IBA biological aspect of ancestor; IEA electronic annotation; ISS sequence or structural similarity

Genes annotated directly (2):
- APOA1 (apolipoprotein A1): part of, IBA
- APOE (apolipoprotein E): part of, IBA; IEA; ISS

Genes annotated directly: part of, IEA (7):
SAA3, PON1, A0A287AKL0, LCAT, APOH, SAA2, SAA4

Genes annotated directly: part of, IBA; IEA (4):
APOA4, APOA5, APOM, APOC4

Further genes annotated to more specific terms (3):
APOC2 CLU APOC3

GO term: high-density lipoprotein particle
A lipoprotein particle with a high density (typically 1.063-1.21 g/ml) and a diameter of 5-10 nm that contains APOAs and may contain APOCs and APOE; found in blood and carries lipids from body tissues to the liver as part of the reverse cholesterol transport process.
Identifier: GO:0034364
Synonyms: HDL complex; HDL particle; high-density lipoprotein class complex
Parent terms: is a plasma lipoprotein particle
Child terms with annotated genes: discoidal high-density lipoprotein particle (1); spherical high-density lipoprotein particle (5)
